endoplasmic reticulum to cytosol auxin transport
Arabidopsis thaliana, Gene Ontology annotations

The directed movement of auxins from endoplasmic reticulum to cytosol.

Identifier: GO:0080162
Parent terms: is a transmembrane transport; is a auxin transport
Aspect: biological process
Evidence codes: IDA direct assay; IEA electronic annotation

Genes annotated directly (1):
- PIN5 (Auxin efflux carrier family protein): acts upstream of or within, IDA PMID:19506555

Genes annotated directly: involved in, IEA (7):
- AT1G76530 (Auxin efflux carrier family protein)
- AT1G71090 (Auxin efflux carrier family protein)
- AT1G76520 (Auxin efflux carrier family protein)
- AT5G65980 (Auxin efflux carrier family protein)
- AT2G17500 (Auxin efflux carrier family protein)
- AT5G01990 (Auxin efflux carrier family protein)
- AT1G20925 (Auxin efflux carrier family protein)
